Gene group: Serine and arginine rich splicing factors (SR)
Species: Drosophila melanogaster
Database: FlyBase gene groups
Identifier: FBgg0001272
Child terms with annotated genes: Canonical serine and arginine rich splicing factors (SR-C) (8); Non-canonical serine and arginine rich splicing factors (SR-NC) (3)

Canonical serine and arginine rich splicing factors (SR-C) (8):
B52, Rbp1, Rbp1-like, Rsf1, SC35, SF2, Srp54, x16

Non-canonical serine and arginine rich splicing factors (SR-NC) (3):
SF1 Srrm1 Srrm234
